# ubiquinone biosynthetic process

Organism: Dictyostelium discoideum
Source: Gene Ontology annotations
Aspect: biological process
Evidence codes: IBA biological aspect of ancestor; IEA electronic annotation; ISS sequence or structural similarity

The chemical reactions and pathways resulting in the formation of ubiquinone, a lipid-soluble electron-transporting coenzyme.

Genes annotated directly (6):
- abkA (ABC1 family protein kinase): involved in, IBA
- coq1 (hexaprenyl pyrophosphate synthetase): involved in, IBA; IEA
- coq2 (4-hydroxybenzoate nonaprenyltransferase): acts upstream of or within, ISS | involved in, IBA; IEA
- coq5 (ubiE/COQ5 methyltransferase family protein): involved in, IBA; IEA
- DDB_G0288729 (zinc-containing alcohol dehydrogenase): involved in, IEA
- ndufa9 (NADH dehydrogenase [ubiquinone] 1 alpha subcomplex subunit 9, mitochondrial): involved in, IBA

Genes annotated directly: acts upstream of or within, ISS | involved in, IEA; IBA (4):
coq4 coq3 coq9 coq7

Genes annotated directly: involved in, IEA; IBA (4):
- coq6 (hypothetical protein)
- DDB_G0286673 (hypothetical protein)
- DDB_G0289895 (hypothetical protein)
- DDB_G0289897 (hypothetical protein)

Identifier: GO:0006744
Synonyms: coenzyme Q biosynthesis; coenzyme Q biosynthetic process; ubiquinone anabolism; ubiquinone biosynthesis; ubiquinone formation; ubiquinone synthesis
Parent terms: is a ubiquinone metabolic process; is a quinone biosynthetic process
